Gene list: nectin1
Species: Homo sapiens
Database: Harmonizome dataset GeneRIF Biological Term Annotations
Set type: biological term
Association: gene-biological term associations from literature-supported statements describing functions of genes
Measurement: association by literature curation

Genes (12):
NECTIN4 STARD10 PILRA FGFR1 TNFRSF14 CADM3 RAC1 ITGB3 NECTIN1 MIR661 SNAI1 ITGA5
